# Bardet-Biedl syndrome 9

Organism: Mus musculus
Source: Alliance of Genome Resources disease annotations
Evidence codes: IEA electronic annotation

A Bardet-Biedl syndrome that has material basis in homozygosity or compound heterozygosity for mutations in the PTHB1 gene on chromosome 7p14.

Associated genes (1):
- Bbs9 (Bardet-Biedl syndrome 9): implicated via orthology, IEA based on BBS9 (Hsa)

Identifier: DOID:0110131
Synonyms: BBS9; BBS9-related ciliopathy; BBS9-related condition
Parent terms: is a Bardet-Biedl syndrome
